# Skin (part 6 of 6)

Organism: Homo sapiens
Source: Enrichr library Jensen TISSUES
Set type: genes or proteins expressed in a tissue or cell type
Resource: http://tissues.jensenlab.org/

Genes, continued:
TAF3, TAF4, TAF4B, TAF5, TAF5L, TAF6, TAF6L, TAF7, TAF8, TAF9, TAF9B, TAFA1, TAFA2, TAFA3, TAFA4, TAFA5, TAFAZZIN, TAGAP, TAGLN, TAGLN2, TALDO1, TAMALIN, TAMM41, TANC1, TANC2,
TANGO2, TANGO6, TANK, TAOK1, TAOK2, TAOK3, TAP1, TAPBP, TAPBPL, TAPT1, TARBP1, TARBP2, TARDBP, TARM1, TARS1, TARS2, TARS3, TAS1R1, TAS2R42, TAS2R5, TAS2R60, TASL, TASOR, TASOR2, TASP1,
TATDN1, TATDN2, TATDN3, TAX1BP1, TAX1BP3, TBATA, TBC1D1, TBC1D10A, TBC1D10B, TBC1D10C, TBC1D12, TBC1D13, TBC1D14, TBC1D15, TBC1D16, TBC1D17, TBC1D19, TBC1D2, TBC1D20, TBC1D21, TBC1D22A, TBC1D22B, TBC1D23, TBC1D24, TBC1D25,
TBC1D26, TBC1D28, TBC1D2B, TBC1D3, TBC1D30, TBC1D31, TBC1D32, TBC1D3B, TBC1D3C, TBC1D3F, TBC1D3H, TBC1D4, TBC1D5, TBC1D7, TBC1D8, TBC1D8B, TBC1D9, TBC1D9B, TBCA, TBCB, TBCC, TBCCD1, TBCD, TBCE, TBCEL,
TBCK, TBK1, TBKBP1, TBL1X, TBL1XR1, TBL1Y, TBL2, TBL3, TBP, TBPL1, TBPL2, TBR1, TBX1, TBX10, TBX18, TBX19, TBX2, TBX21, TBX22, TBX3, TBX4, TBX5, TBX6, TC2N, TCAF1,
TCAF2, TCAIM, TCAP, TCEA1, TCEA2, TCEA3, TCEAL1, TCEAL2, TCEAL3, TCEAL4, TCEAL5, TCEAL6, TCEAL7, TCEAL8, TCEAL9, TCEANC, TCEANC2, TCERG1, TCF12, TCF19, TCF20, TCF21, TCF23, TCF25, TCF3,
TCF4, TCF7, TCF7L1, TCF7L2, TCFL5, TCHH, TCHP, TCIM, TCIRG1, TCL1B, TCN1, TCN2, TCOF1, TCP1, TCP10L2, TCP11L1, TCP11L2, TCTA, TCTN1, TCTN2, TCTN3, TDG, TDO2, TDP1, TDP2,
TDRD1, TDRD10, TDRD12, TDRD15, TDRD3, TDRD5, TDRD7, TDRD9, TDRKH, TDRP, TEAD1, TEAD2, TEAD3, TEAD4, TEC, TECPR1, TECPR2, TECR, TECRL, TECTA, TEDC1, TEDC2, TEF, TEFM, TEK,
TEKT2, TEKTIP1, TEKTL1, TELO2, TEN1, TENM1, TENM2, TENM4, TENT2, TENT4A, TENT4B, TENT5A, TENT5B, TENT5C, TEP1, TEPSIN, TERB1, TERB2, TERF1, TERF2, TERF2IP, TERT, TES, TESC, TESK1,
TESK2, TESPA1, TET1, TET2, TET3, TEX10, TEX11, TEX13B, TEX14, TEX15, TEX2, TEX22, TEX26, TEX261, TEX264, TEX29, TEX30, TEX35, TEX47, TEX9, TF, TFAM, TFAP2A, TFAP2B, TFAP2C,
TFAP2D, TFAP2E, TFAP4, TFB1M, TFB2M, TFCP2, TFCP2L1, TFDP1, TFDP2, TFE3, TFEB, TFEC, TFF2, TFF3, TFG, TFIP11, TFPI, TFPI2, TFPT, TFR2, TFRC, TG, TGDS, TGFA, TGFB1,
TGFB1I1, TGFB2, TGFB3, TGFBI, TGFBR1, TGFBR2, TGFBR3, TGFBRAP1, TGIF1, TGIF2, TGIF2LY, TGM1, TGM2, TGM3, TGM4, TGM5, TGM6, TGM7, TGOLN2, TGS1, THADA, THAP1, THAP11, THAP12, THAP2,
THAP3, THAP4, THAP5, THAP6, THAP7, THAP8, THAP9, THBD, THBS1, THBS2, THBS3, THBS4, THEM4, THEM5, THEM6, THEMIS, THEMIS2, THG1L, THNSL1, THNSL2, THOC1, THOC2, THOC3, THOC5, THOC6,
THOC7, THOP1, THRA, THRAP3, THRB, THRSP, THSD1, THSD4, THSD7B, THUMPD1, THUMPD2, THUMPD3, THY1, THYN1, TIA1, TIAL1, TIAM1, TIAM2, TICAM1, TICAM2, TIE1, TIFA, TIGAR, TIGD1, TIGD2,
TIGD3, TIGD4, TIGD5, TIGD6, TIGD7, TIMCC, TIMD4, TIMELESS, TIMM10, TIMM10B, TIMM13, TIMM17A, TIMM17B, TIMM21, TIMM22, TIMM23B, TIMM29, TIMM44, TIMM50, TIMM8A, TIMM8B, TIMM9, TIMMDC1, TIMP1, TIMP2,
TIMP3, TIMP4, TINAG, TINAGL1, TINF2, TIPARP, TIPE1, TIPE2, TIPE3, TIPIN, TIPRL, TIRAP, TJAP1, TJP1, TJP2, TJP3, TK1, TK2, TKFC, TKT, TKTL1, TKTL2, TLCD1, TLCD2, TLCD3A,
TLCD3B, TLCD4, TLCD5, TLDC2, TLE1, TLE2, TLE3, TLE4, TLE5, TLK1, TLK2, TLN1, TLN2, TLNRD1, TLR1, TLR2, TLR3, TLR4, TLR5, TLR9, TLX2, TLX3, TM2D1, TM2D2, TM2D3,
TM4SF1, TM6SF1, TM6SF2, TM7SF2, TM7SF3, TM9SF1, TM9SF2, TM9SF3, TM9SF4, TMA16, TMA7, TMBIM1, TMBIM4, TMBIM6, TMC2, TMC3, TMC4, TMC5, TMC6, TMC7, TMC8, TMCC1, TMCC2, TMCC3, TMCO1,
TMCO4, TMCO6, TMED1, TMED10, TMED2, TMED3, TMED4, TMED5, TMED6, TMED8, TMED9, TMEFF2, TMEM101, TMEM102, TMEM106B, TMEM106C, TMEM107, TMEM108, TMEM109, TMEM11, TMEM115, TMEM116, TMEM117, TMEM119, TMEM120B,
TMEM121, TMEM123, TMEM126A, TMEM126B, TMEM127, TMEM128, TMEM129, TMEM130, TMEM131, TMEM131L, TMEM132B, TMEM132C, TMEM132D, TMEM132E-DT, TMEM134, TMEM135, TMEM138, TMEM139, TMEM140, TMEM141, TMEM143, TMEM144, TMEM147, TMEM14A, TMEM14B,
TMEM14C, TMEM150A, TMEM150C, TMEM151A, TMEM151B, TMEM154, TMEM156, TMEM160, TMEM161A, TMEM161B, TMEM164, TMEM165, TMEM167A, TMEM167B, TMEM168, TMEM17, TMEM170A, TMEM170B, TMEM171, TMEM175, TMEM176A, TMEM176B, TMEM177, TMEM178A, TMEM179B,
TMEM18, TMEM181, TMEM182, TMEM183A, TMEM184A, TMEM184B, TMEM184C, TMEM185A, TMEM186, TMEM187, TMEM190, TMEM192, TMEM196, TMEM198, TMEM200A, TMEM200C, TMEM201, TMEM202, TMEM203, TMEM204, TMEM205, TMEM208, TMEM209, TMEM214, TMEM215,
TMEM216, TMEM218, TMEM219, TMEM220, TMEM222, TMEM223, TMEM225, TMEM229A, TMEM229B, TMEM230, TMEM231, TMEM232, TMEM233, TMEM234, TMEM237, TMEM242, TMEM243, TMEM245, TMEM248, TMEM25, TMEM252, TMEM253, TMEM254, TMEM255A, TMEM255B,
TMEM256, TMEM258, TMEM259, TMEM26, TMEM260, TMEM263, TMEM266, TMEM267, TMEM268, TMEM273, TMEM33, TMEM35B, TMEM37, TMEM38A, TMEM38B, TMEM39A, TMEM39B, TMEM40, TMEM41A, TMEM41B, TMEM42, TMEM43, TMEM44, TMEM45A, TMEM45B,
TMEM47, TMEM50A, TMEM50B, TMEM51, TMEM51-AS2, TMEM52, TMEM52B, TMEM53, TMEM54, TMEM59, TMEM59L, TMEM60, TMEM61, TMEM62, TMEM63A, TMEM63B, TMEM63C, TMEM64, TMEM65, TMEM67, TMEM68, TMEM69, TMEM70, TMEM72, TMEM74,
TMEM74B, TMEM78, TMEM79, TMEM80, TMEM81, TMEM86A, TMEM86B, TMEM87A, TMEM87B, TMEM88, TMEM8B, TMEM9, TMEM92, TMEM94, TMEM97, TMEM98, TMEM9B, TMF1, TMIE, TMIGD1, TMIGD2, TMLHE, TMOD1, TMOD2, TMOD3,
TMPO, TMPPE, TMPRSS11A, TMPRSS11B, TMPRSS11D, TMPRSS11E, TMPRSS11F, TMPRSS12, TMPRSS13, TMPRSS15, TMPRSS3, TMPRSS4, TMPRSS7, TMPRSS9, TMSB10, TMSB4X, TMSB4Y, TMT1A, TMT1B, TMTC1, TMTC2, TMTC3, TMTC4, TMUB1, TMUB2,
TMX1, TMX2, TMX3, TMX4, TNC, TNFAIP1, TNFAIP2, TNFAIP3, TNFAIP6, TNFAIP8, TNFRSF10A, TNFRSF10B, TNFRSF10C, TNFRSF11A, TNFRSF11B, TNFRSF12A, TNFRSF13B, TNFRSF13C, TNFRSF14, TNFRSF17, TNFRSF18, TNFRSF19, TNFRSF1A, TNFRSF1B, TNFRSF21,
TNFRSF25, TNFSF10, TNFSF12, TNFSF13B, TNFSF15, TNFSF18, TNFSF4, TNFSF9, TNIK, TNIP1, TNIP2, TNIP3, TNK1, TNK2, TNKS, TNKS2, TNMD, TNN, TNNC1, TNNC2, TNNI2, TNNI3K, TNNT1, TNNT2, TNNT3,
TNPO1, TNPO2, TNPO3, TNRC18, TNRC6A, TNRC6C, TNS1, TNS2, TNS3, TNS4, TOB1, TOB2, TOE1, TOGARAM1, TOGARAM2, TOLLIP, TOM1, TOM1L1, TOM1L2, TOMM20, TOMM20L, TOMM22, TOMM34, TOMM40, TOMM40L,
TOMM5, TOMM6, TOMM7, TOMM70, TONSL, TOP1, TOP1MT, TOP2A, TOP2B, TOP3A, TOP6BL, TOPAZ1, TOPBP1, TOPORS, TOR1A, TOR1AIP1, TOR1AIP2, TOR1B, TOR2A, TOR3A, TOR4A, TOX, TOX4, TP53, TP53AIP1,
TP53BP1, TP53BP2, TP53I11, TP53I13, TP53I3, TP53INP1, TP53INP2, TP53RK, TP63, TP73, TPBG, TPCN1, TPCN2, TPD52, TPD52L1, TPD52L2, TPD52L3, TPGS2, TPH1, TPH2, TPI1, TPM1, TPM2, TPM3, TPM4,
TPMT, TPP1, TPP2, TPPP, TPPP2, TPPP3, TPR, TPRA1, TPRG1, TPRG1L, TPRKB, TPRN, TPRX1, TPRXL, TPSAB1, TPSD1, TPST1, TPST2, TPT1, TPX2, TRA2A, TRA2B, TRABD, TRABD2A, TRADD,
TRAF1, TRAF2, TRAF3, TRAF3IP2, TRAF3IP3, TRAF4, TRAF5, TRAF6, TRAF7, TRAFD1, TRAIP, TRAK1, TRAK2, TRAM1, TRAM1L1, TRAM2, TRANK1, TRAP1, TRAPPC1, TRAPPC10, TRAPPC11, TRAPPC12, TRAPPC13, TRAPPC14, TRAPPC2,
TRAPPC2L, TRAPPC3, TRAPPC4, TRAPPC5, TRAPPC6A, TRAPPC6B, TRAPPC8, TRAPPC9, TRAT1, TRDMT1, TRDN, TREM1, TREM2, TREML1, TREML2, TREML4, TRERF1, TREX1, TRH, TRIAP1, TRIB1, TRIB2, TRIB3, TRIM11, TRIM13,
TRIM14, TRIM16, TRIM16L, TRIM17, TRIM2, TRIM21, TRIM22, TRIM23, TRIM24, TRIM25, TRIM27, TRIM28, TRIM29, TRIM3, TRIM32, TRIM33, TRIM35, TRIM37, TRIM38, TRIM41, TRIM42, TRIM43, TRIM44, TRIM45, TRIM47,
TRIM49C, TRIM5, TRIM50, TRIM51, TRIM52, TRIM54, TRIM55, TRIM56, TRIM58, TRIM59, TRIM60, TRIM62, TRIM63, TRIM65, TRIM66, TRIM67, TRIM68, TRIM69, TRIM7, TRIM71, TRIM73, TRIM8, TRIML2, TRIO, TRIOBP,
TRIP10, TRIP11, TRIP12, TRIP13, TRIP4, TRIP6, TRIQK, TRIR, TRIT1, TRMO, TRMT1, TRMT10A, TRMT10B, TRMT10C, TRMT11, TRMT112, TRMT13, TRMT1L, TRMT2A, TRMT2B, TRMT44, TRMT5, TRMT6, TRMT61A, TRMT61B,
TRMT9B, TRMU, TRNAU1AP, TRNT1, TRO, TROAP, TRPA1, TRPC1, TRPC3, TRPC4AP, TRPC7, TRPM1, TRPM4, TRPM5, TRPM6, TRPM7, TRPM8, TRPT1, TRPV1, TRPV2, TRPV3, TRPV4, TRPV6, TRRAP, TRUB1,
TRUB2, TSACC, TSC1, TSC2, TSC22D1, TSC22D2, TSC22D3, TSC22D4, TSEN15, TSEN2, TSEN34, TSEN54, TSFM, TSG101, TSGA10, TSHR, TSHZ1, TSHZ2, TSHZ3, TSKU, TSLIG1, TSLIG2, TSLIG3A, TSLIG3B, TSLIG3C,
TSN, TSNARE1, TSNAX, TSNAXIP1, TSPAN11, TSPAN12, TSPAN13, TSPAN14, TSPAN15, TSPAN16, TSPAN17, TSPAN18, TSPAN19, TSPAN3, TSPAN31, TSPAN32, TSPAN33, TSPAN4, TSPAN5, TSPAN6, TSPAN7, TSPAN8, TSPAN9, TSPEAR, TSPO,
TSPOAP1, TSPYL1, TSPYL2, TSPYL4, TSPYL6, TSR1, TSR2, TSR3, TSSC4, TSSK3, TSSK4, TST, TSTD1, TSTD2, TTBK1, TTBK2, TTC1, TTC12, TTC13, TTC14, TTC16, TTC17, TTC19, TTC21A, TTC21B,
TTC22, TTC23, TTC24, TTC27, TTC28, TTC3, TTC31, TTC32, TTC33, TTC38, TTC39A, TTC39B, TTC39C, TTC4, TTC5, TTC7A, TTC7B, TTC8, TTC9, TTC9C, TTF1, TTF2, TTI1, TTI2, TTK,
TTL, TTLL1, TTLL11, TTLL12, TTLL13, TTLL2, TTLL4, TTLL5, TTLL6, TTLL7, TTLL8, TTLL9, TTN, TTPAL, TTR, TTYH1, TTYH2, TTYH3, TUB, TUBA1A, TUBA1B, TUBA1C, TUBA3C, TUBA3E, TUBA4A,
TUBA8, TUBAL3, TUBB, TUBB1, TUBB2A, TUBB2B, TUBB3, TUBB4A, TUBB4B, TUBB6, TUBB8, TUBD1, TUBE1, TUBG1, TUBG2, TUBGCP2, TUBGCP3, TUBGCP4, TUBGCP5, TUBGCP6, TUFM, TUFT1, TULP2, TULP3, TULP4,
TUSC1, TUSC2, TUSC3, TUT1, TUT4, TUT7, TVP23A, TWF1, TWF2, TWIST1, TWIST2, TWNK, TWSG1, TXK, TXLNA, TXLNB, TXLNG, TXN, TXN2, TXNDC11, TXNDC12, TXNDC15, TXNDC16, TXNDC17, TXNDC5,
TXNDC8, TXNDC9, TXNIP, TXNL1, TXNL4A, TXNL4B, TXNRD1, TXNRD2, TXNRD3, TYK2, TYMP, TYMS, TYMSOS, TYR, TYRO3, TYROBP, TYRP1, TYSND1, TYW1, TYW2, TYW3, TYW5, U2AF1, U2AF1L4, U2AF2,
U2SURP, UACA, UAP1, UAP1L1, UBA1, UBA2, UBA3, UBA5, UBA52, UBA6, UBA7, UBAC1, UBAC2, UBALD1, UBALD2, UBAP1, UBAP2, UBAP2L, UBASH3B, UBB, UBC, UBE2A, UBE2B, UBE2C, UBE2D1,
UBE2D2, UBE2D3, UBE2D4, UBE2E1, UBE2E2, UBE2E3, UBE2F, UBE2G1, UBE2H, UBE2I, UBE2J1, UBE2J2, UBE2K, UBE2L3, UBE2L6, UBE2M, UBE2N, UBE2NL, UBE2O, UBE2Q1, UBE2Q2, UBE2QL1, UBE2R2, UBE2S, UBE2T,
UBE2U, UBE2V1, UBE2V2, UBE2W, UBE2Z, UBE3A, UBE3B, UBE3C, UBE3D, UBE4A, UBE4B, UBFD1, UBIAD1, UBL3, UBL4A, UBL4B, UBL5, UBL7, UBLCP1, UBN1, UBN2, UBOX5, UBP1, UBQLN1, UBQLN2,
UBQLN3, UBQLN4, UBQLNL, UBR1, UBR2, UBR3, UBR4, UBR5, UBR7, UBTD1, UBTD2, UBTF, UBXN1, UBXN10, UBXN11, UBXN2A, UBXN2B, UBXN4, UBXN6, UBXN7, UCHL1, UCHL3, UCHL5, UCK1, UCK2,
UCKL1, UCMA, UCN, UCN2, UCN3, UCP1, UCP2, UCP3, UEVLD, UFC1, UFD1, UFL1, UFM1, UFSP1, UFSP2, UGCG, UGDH, UGGT1, UGGT2, UGP2, UGT3A2, UHMK1, UHRF2, UIMC1, ULBP3,
ULK1, ULK2, ULK3, ULK4, UMODL1-AS1, UMPS, UNC119, UNC119B, UNC13A, UNC13B, UNC13C, UNC13D, UNC45A, UNC50, UNC5B, UNC5C, UNC5CL, UNC80, UNC93A, UNC93B1, UNG, UNK, UPB1, UPF1, UPF2,
UPF3A, UPF3B, UPK1A, UPK1B, UPK2, UPK3A, UPK3B, UPP1, UPRT, UQCC1, UQCC2, UQCC3, UQCC4, UQCC5, UQCC6, UQCR10, UQCR11, UQCRB, UQCRC1, UQCRC2, UQCRFS1, UQCRH, UQCRQ, URB1, URB2,
URGCP, URI1, URM1, UROC1, UROD, UROS, USB1, USE1, USF1, USF2, USF3, USH1C, USH1G, USHBP1, USO1, USP1, USP10, USP11, USP12, USP13, USP14, USP15, USP16, USP17L10, USP17L13,
USP17L15, USP17L18, USP17L2, USP17L20, USP17L21, USP19, USP2, USP20, USP21, USP22, USP24, USP25, USP28, USP29, USP3, USP30, USP31, USP32, USP33, USP34, USP35, USP36, USP37, USP38, USP39,
USP4, USP40, USP42, USP43, USP44, USP45, USP46, USP47, USP48, USP49, USP5, USP50, USP53, USP54, USP6NL, USP7, USP8, USP9X, USP9Y, USPL1, UST, UTP11, UTP14A, UTP14C, UTP15,
UTP18, UTP20, UTP23, UTP25, UTP3, UTP4, UTP6, UTRN, UTS2, UTS2B, UTY, UVRAG, UVSSA, UXS1, UXT, VAC14, VAMP1, VAMP2, VAMP3, VAMP4, VAMP5, VAMP7, VAMP8, VANGL1, VANGL2,
VAPA, VAPB, VARS1, VARS2, VASH1, VASH2, VASN, VASP, VAT1, VAT1L, VAV1, VAV2, VAV3, VBP1, VCAM1, VCAN, VCF1, VCF2, VCL, VCP, VCPIP1, VCPKMT, VCY1B, VDAC1, VDAC2,
VDAC3, VDR, VEGFA, VEGFB, VEGFC, VENTX, VEPH1, VEZF1, VEZT, VGF, VGLL3, VGLL4, VHL, VIL1, VILL, VIM, VIP, VIPAS39, VIPR1, VIPR2, VIRMA, VIT, VKORC1, VKORC1L1, VLDLR,
VMA12, VMA21, VMA22, VMAC, VMO1, VMP1, VNN3P, VOPP1, VPS13A, VPS13B, VPS13C, VPS13D, VPS16, VPS18, VPS25, VPS26A, VPS26B, VPS26C, VPS28, VPS29, VPS33A, VPS33B, VPS35, VPS35L, VPS36,
VPS37A, VPS37B, VPS37C, VPS37D, VPS39, VPS41, VPS45, VPS4A, VPS4B, VPS50, VPS51, VPS52, VPS53, VPS54, VPS72, VPS8, VPS9D1, VRK1, VRK2, VRK3, VRTN, VSIG1, VSIG10, VSIG10L, VSIG2,
VSIG8, VSIR, VSNL1, VSTM1, VSTM2A, VSTM2L, VSTM4, VSTM5, VSX2, VTA1, VTCN1, VTI1A, VTI1B, VWA1, VWA2, VWA3A, VWA3B, VWA5A, VWA5B1, VWA5B2, VWA8, VWCE, VWF, VXN, WAC,
WAPL, WARS1, WARS2, WAS, WASF1, WASF2, WASF3, WASH4P, WASHC2A, WASHC3, WASHC4, WASHC5, WASL, WBP1, WBP11, WBP1L, WBP2, WBP2NL, WBP4, WDCP, WDFY1, WDFY2, WDFY3, WDFY4, WDHD1,
WDPCP, WDR1, WDR11, WDR12, WDR13, WDR17, WDR18, WDR19, WDR20, WDR24, WDR25, WDR26, WDR27, WDR3, WDR31, WDR33, WDR35, WDR36, WDR37, WDR4, WDR41, WDR43, WDR44, WDR45, WDR45B,
WDR46, WDR47, WDR48, WDR49, WDR5, WDR53, WDR54, WDR55, WDR59, WDR5B, WDR6, WDR62, WDR64, WDR7, WDR70, WDR72, WDR73, WDR74, WDR75, WDR76, WDR77, WDR81, WDR82, WDR83, WDR83OS,
WDR86, WDR87, WDR88, WDR89, WDR90, WDR91, WDR93, WDSUB1, WDTC1, WEE1, WEE2, WFDC1, WFDC12, WFDC2, WFDC3, WFDC5, WFDC9, WFIKKN1, WFIKKN2, WFS1, WHAMM, WHRN, WIF1, WIPF1, WIPF2,
WIPF3, WIPI1, WIPI2, WIZ, WLS, WNK1, WNK2, WNK3, WNK4, WNT10A, WNT10B, WNT11, WNT16, WNT2, WNT2B, WNT3, WNT3A, WNT4, WNT5A, WNT5B, WNT7B, WNT8A, WNT8B, WRAP53, WRAP73,
WRN, WRNIP1, WSB1, WSB2, WSCD2, WTAP, WTIP, WWC1, WWC2, WWC3, WWOX, WWP1, WWP2, WWTR1, XAB2, XAF1, XAGE2, XAGE3, XAGE5, XBP1, XCR1, XG, XIAP, XIRP2, XK,
XKR3, XKR4, XKR6, XKR8, XKR9, XKRX, XPA, XPC, XPNPEP1, XPNPEP2, XPNPEP3, XPO1, XPO4, XPO5, XPO6, XPO7, XPOT, XPR1, XRCC1, XRCC3, XRCC4, XRCC5, XRCC6, XRN1, XRN2,
XRRA1, XTBD1, XXYLT1, XYLB, XYLT1, XYLT2, YA011, YAE1, YAF2, YAP1, YARS1, YARS2, YBEY, YBX1, YBX2, YBX3, YDJC, YEATS2, YEATS4, YES1, YG018, YI025, YI029, YIF1A, YIF1B,
YIPF1, YIPF2, YIPF3, YIPF4, YIPF5, YIPF6, YIPF7, YJU2, YJU2B, YK004, YK019, YKT6, YLPM1, YME1L1, YO026, YOD1, YP010, YP021, YPEL1, YPEL2, YPEL3, YPEL4, YPEL5, YQ037, YRDC,
YS003, YTHDC1, YTHDC2, YTHDF1, YTHDF2, YWHAB, YWHAE, YWHAG, YWHAH, YWHAQ, YWHAZ, YY1, YY1AP1, YY2, ZACN, ZAP70, ZAR1L, ZBED1, ZBED10P, ZBED11, ZBED2, ZBED4, ZBED5, ZBED8, ZBED8L,
ZBP1, ZBTB1, ZBTB10, ZBTB11, ZBTB14, ZBTB16, ZBTB17, ZBTB18, ZBTB2, ZBTB20, ZBTB21, ZBTB22, ZBTB24, ZBTB25, ZBTB26, ZBTB3, ZBTB32, ZBTB33, ZBTB34, ZBTB35, ZBTB37, ZBTB38, ZBTB39, ZBTB4, ZBTB40,
ZBTB41, ZBTB43, ZBTB44, ZBTB45, ZBTB46, ZBTB47, ZBTB48, ZBTB49, ZBTB5, ZBTB6, ZBTB7A, ZBTB7B, ZBTB7C, ZBTB8A, ZBTB9, ZC2HC1A, ZC2HC1B, ZC2HC1C, ZC3H10, ZC3H11A, ZC3H11D, ZC3H12A, ZC3H12C, ZC3H12D, ZC3H13,
ZC3H14, ZC3H15, ZC3H18, ZC3H3, ZC3H4, ZC3H6, ZC3H7A, ZC3H7B, ZC3H8, ZC3HAV1, ZC3HAV1L, ZC3HC1, ZC4H2, ZCCHC10, ZCCHC12, ZCCHC14, ZCCHC17, ZCCHC2, ZCCHC24, ZCCHC3, ZCCHC4, ZCCHC7, ZCCHC8, ZCCHC9, ZCRB1,
ZCWPW1, ZCWPW2, ZDBF2, ZDHHC1, ZDHHC11, ZDHHC11B, ZDHHC12, ZDHHC13, ZDHHC14, ZDHHC15, ZDHHC16, ZDHHC17, ZDHHC18, ZDHHC19, ZDHHC2, ZDHHC20, ZDHHC21, ZDHHC23, ZDHHC24, ZDHHC3, ZDHHC4, ZDHHC5, ZDHHC6, ZDHHC7, ZDHHC8,
ZDHHC9, ZEB1, ZEB2, ZER1, ZFAND1, ZFAND2A, ZFAND2B, ZFAND3, ZFAND4, ZFAND5, ZFAND6, ZFAT, ZFC3H1, ZFHX2, ZFHX3, ZFHX4, ZFP1, ZFP14, ZFP28, ZFP3, ZFP30, ZFP36, ZFP36L1, ZFP36L2, ZFP41,
ZFP42, ZFP62, ZFP64, ZFP69, ZFP69B, ZFP90, ZFPL1, ZFPM2, ZFR, ZFR2, ZFTRAF1, ZFX, ZFY, ZFYVE1, ZFYVE16, ZFYVE19, ZFYVE21, ZFYVE26, ZFYVE27, ZFYVE28, ZFYVE9, ZG16B, ZGLP1, ZGPAT, ZGRF1,
ZHX1, ZHX2, ZHX3, ZIC1, ZIC2, ZIC3, ZIC4, ZIK1, ZIM3, ZKSCAN1, ZKSCAN2, ZKSCAN3, ZKSCAN4, ZKSCAN5, ZKSCAN7, ZKSCAN8, ZMAT1, ZMAT2, ZMAT3, ZMAT5, ZMIZ1, ZMIZ2, ZMPSTE24, ZMYM1, ZMYM2,
ZMYM3, ZMYM4, ZMYM5, ZMYM6, ZMYND10, ZMYND11, ZMYND15, ZMYND19, ZMYND8, ZNF100, ZNF101, ZNF106, ZNF107, ZNF112, ZNF114, ZNF117, ZNF12, ZNF121, ZNF124, ZNF132, ZNF133, ZNF134, ZNF135, ZNF136, ZNF138,
ZNF14, ZNF140, ZNF141, ZNF142, ZNF143, ZNF146, ZNF148, ZNF155, ZNF157, ZNF16, ZNF160, ZNF165, ZNF169, ZNF17, ZNF174, ZNF175, ZNF177, ZNF18, ZNF180, ZNF181, ZNF182, ZNF184, ZNF185, ZNF189, ZNF19,
ZNF195, ZNF197, ZNF2, ZNF20, ZNF200, ZNF202, ZNF205, ZNF207, ZNF211, ZNF212, ZNF213, ZNF215, ZNF217, ZNF219, ZNF22, ZNF222, ZNF223, ZNF226, ZNF227, ZNF23, ZNF230, ZNF232, ZNF233, ZNF235, ZNF236,
ZNF24, ZNF248, ZNF25, ZNF250, ZNF251, ZNF254, ZNF256, ZNF263, ZNF264, ZNF266, ZNF267, ZNF268, ZNF273, ZNF274, ZNF275, ZNF276, ZNF277, ZNF28, ZNF280A, ZNF280B, ZNF280C, ZNF280D, ZNF281, ZNF282, ZNF284,
ZNF286A, ZNF287, ZNF292, ZNF296, ZNF3, ZNF30, ZNF300, ZNF302, ZNF304, ZNF317, ZNF318, ZNF319, ZNF32, ZNF320, ZNF322, ZNF324, ZNF326, ZNF329, ZNF331, ZNF333, ZNF334, ZNF335, ZNF337, ZNF33A, ZNF33B,
ZNF34, ZNF341, ZNF343, ZNF345, ZNF346, ZNF347, ZNF35, ZNF354A, ZNF354B, ZNF354C, ZNF358, ZNF362, ZNF366, ZNF367, ZNF37A, ZNF382, ZNF383, ZNF384, ZNF385A, ZNF385B, ZNF391, ZNF394, ZNF395, ZNF396, ZNF397,
ZNF398, ZNF404, ZNF407, ZNF408, ZNF41, ZNF410, ZNF414, ZNF415, ZNF416, ZNF417, ZNF418, ZNF419, ZNF420, ZNF425, ZNF426, ZNF428, ZNF429, ZNF43, ZNF430, ZNF431, ZNF433, ZNF436, ZNF438, ZNF439, ZNF44,
ZNF440, ZNF441, ZNF443, ZNF444, ZNF445, ZNF446, ZNF449, ZNF45, ZNF451, ZNF454, ZNF461, ZNF462, ZNF467, ZNF468, ZNF470, ZNF471, ZNF473, ZNF474, ZNF48, ZNF480, ZNF483, ZNF484, ZNF485, ZNF487, ZNF488,
ZNF490, ZNF493, ZNF496, ZNF497, ZNF500, ZNF501, ZNF502, ZNF503, ZNF506, ZNF507, ZNF510, ZNF511, ZNF512, ZNF512B, ZNF513, ZNF514, ZNF516, ZNF517, ZNF518B, ZNF519, ZNF521, ZNF524, ZNF525, ZNF526, ZNF527,
ZNF528, ZNF529, ZNF530, ZNF532, ZNF540, ZNF541, ZNF543, ZNF544, ZNF546, ZNF547, ZNF548, ZNF549, ZNF550, ZNF551, ZNF552, ZNF554, ZNF555, ZNF557, ZNF558, ZNF559, ZNF561, ZNF562, ZNF563, ZNF565, ZNF566,
ZNF567, ZNF568, ZNF569, ZNF57, ZNF570, ZNF571, ZNF572, ZNF573, ZNF574, ZNF575, ZNF576, ZNF577, ZNF579, ZNF580, ZNF581, ZNF582, ZNF583, ZNF584, ZNF585A, ZNF585B, ZNF586, ZNF587, ZNF589, ZNF592, ZNF593,
ZNF594, ZNF595, ZNF596, ZNF598, ZNF599, ZNF600, ZNF605, ZNF606, ZNF607, ZNF608, ZNF609, ZNF610, ZNF611, ZNF613, ZNF614, ZNF615, ZNF616, ZNF618, ZNF619, ZNF620, ZNF621, ZNF622, ZNF623, ZNF624, ZNF626,
ZNF627, ZNF628, ZNF629, ZNF638, ZNF639, ZNF641, ZNF644, ZNF646, ZNF648, ZNF649, ZNF652, ZNF653, ZNF654, ZNF655, ZNF658, ZNF66, ZNF660, ZNF662, ZNF664, ZNF665, ZNF667, ZNF668, ZNF669, ZNF670, ZNF671,
ZNF672, ZNF674, ZNF675, ZNF677, ZNF678, ZNF680, ZNF681, ZNF682, ZNF683, ZNF684, ZNF687, ZNF688, ZNF689, ZNF69, ZNF691, ZNF692, ZNF695, ZNF696, ZNF697, ZNF7, ZNF70, ZNF700, ZNF701, ZNF703, ZNF704,
ZNF706, ZNF707, ZNF708, ZNF709, ZNF71, ZNF710, ZNF711, ZNF714, ZNF717, ZNF721, ZNF726, ZNF736, ZNF738, ZNF74, ZNF740, ZNF746, ZNF747, ZNF749, ZNF750, ZNF75A, ZNF75D, ZNF76, ZNF763, ZNF764, ZNF765,
ZNF766, ZNF768, ZNF77, ZNF770, ZNF772, ZNF773, ZNF774, ZNF775, ZNF776, ZNF777, ZNF778, ZNF780A, ZNF780B, ZNF782, ZNF783, ZNF784, ZNF785, ZNF786, ZNF787, ZNF789, ZNF79, ZNF790, ZNF791, ZNF792, ZNF793,
ZNF799, ZNF8, ZNF80, ZNF800, ZNF804A, ZNF804B, ZNF805, ZNF808, ZNF81, ZNF812P, ZNF813, ZNF814, ZNF816, ZNF821, ZNF823, ZNF827, ZNF83, ZNF830, ZNF835, ZNF836, ZNF837, ZNF839, ZNF84, ZNF841, ZNF843,
ZNF844, ZNF845, ZNF846, ZNF85, ZNF852, ZNF862, ZNF875, ZNF879, ZNF880, ZNF891, ZNF90, ZNF91, ZNF92, ZNF93, ZNFX1, ZNG1A, ZNG1B, ZNG1E, ZNG1F, ZNHIT1, ZNHIT2, ZNHIT3, ZNHIT6, ZNRD2, ZNRF1,
ZNRF2, ZNRF3, ZNRF4, ZP1, ZP2, ZP3, ZP4, ZPR1, ZRANB1, ZRANB2, ZRANB3, ZRSR2, ZSCAN12, ZSCAN16, ZSCAN18, ZSCAN2, ZSCAN20, ZSCAN21, ZSCAN22, ZSCAN23, ZSCAN25, ZSCAN29, ZSCAN30, ZSCAN31, ZSCAN32,
ZSCAN4, ZSCAN5A, ZSCAN5B, ZSCAN5C, ZSCAN9, ZSWIM1, ZSWIM2, ZSWIM3, ZSWIM4, ZSWIM5, ZSWIM6, ZSWIM7, ZSWIM8, ZUP1, ZW10, ZWILCH, ZWINT, ZXDB, ZXDC, ZYG11A, ZYG11B, ZYX, ZZEF1, ZZZ3
